Organism: Xenopus tropicalis
Source: Alliance of Genome Resources disease annotations
Evidence codes: IEA electronic annotation

Associated genes (1):
- ccdc146 (coiled-coil domain containing 146): implicated via orthology, IEA based on CCDC146 (Hsa)

Disease: spermatogenic failure 94
A spermatogenic failure characterized by multiple morphologic abnormalities of the sperm flagella and markedly reduced progressive sperm motility that has material basis in homozygous mutation in the CCDC146 gene on chromosome 7q11.23.
Identifier: DOID:0070593
Synonyms: SPGF94
Parent terms: is a autosomal recessive disease; is a spermatogenic failure
